Organism: Xenopus laevis
Source: Alliance of Genome Resources disease annotations
Evidence codes: IEA electronic annotation

Associated genes (5):
- cxcl10.L (C-X-C motif chemokine ligand 10 L homeolog): marker via orthology, IEA based on CXCL10 (Hsa)
- il10.S (interleukin 10 S homeolog): marker via orthology, IEA based on IL10 (Hsa)
- cxcl9.S (C-X-C motif chemokine ligand 9 S homeolog): marker via orthology, IEA based on CXCL9 (Hsa)
- cxcl10.S (C-X-C motif chemokine ligand 10 S homeolog): marker via orthology, IEA based on CXCL10 (Hsa)
- il10.L (interleukin 10 L homeolog): marker via orthology, IEA based on IL10 (Hsa)

Disease: pulmonary eosinophilia
A hypereosinophilic syndrome characterized by the accumulation of eosinophils in the lungs.
Identifier: DOID:9498
Synonyms: eosinophilic pneumonia; pulmonary eosinophilias; simple pulmonary eosinophilia; tropical eosinophilic pneumonia
Parent terms: is a lung disease; is a hypereosinophilic syndrome
